etoperidone
Homo sapiens, DrugCentral

Targets (4):
- DRD2 (dopamine receptor D2): pKi 5.638; gpcr
- HRH1 (histamine receptor H1): pKi 5.509; gpcr
- HTR1A (5-hydroxytryptamine receptor 1A): pKi 7.071; gpcr
- SLC6A4 (solute carrier family 6 member 4): pKi 6.051; transporter
